Set: blood vessel
Species: Homo sapiens
Database: Harmonizome dataset GTEx Tissue Gene Expression Profiles
Description: Any of the vessels through which blood circulates in the body. (BRENDA Tissue and Enzyme Source Ontology, BTO_0001102)
Set type: tissue
Association: gene-tissue associations by differential expression of gene across tissues
Measurement: gene expression by RNA-seq

High expression (1002):
RGS5, WWP2, TMEM181, ACAN, FBLIM1, SUSD5, ACTG1P9, HCCAT5, SH3RF3-AS1, LINC00310, PDK3, ITGA10, STK38L, CD151, FRZB, SH3BGRL, TASP1, MYH10, KCTD10, SH3RF3, ELN, LINC00315, SMAD7, BGN, JAK2,
PRKG1-AS1, MRAP2, LINC00670, KCNK15, KLHL26, RPL23AP7, CCDC42, ACTN4, IGFBP7, PCGF5, PITPNB, PRKG1, MAP3K7CL, TBXA2R, HEY2, CRLF1, KCNA5, MFGE8, RUSC2, EXT1, SLX9, KALRN, SOST, FHL5, MBNL1,
NAV2, GABRR1, TLN1, DSTN, MCAM, PDGFA, OFD1P10Y, SULF1, TAF5L, PPP1R14A, RNA5SP92, TMEM47, VCAN, ITGA8, LGR6, MYO1D, CYB5R3, ENOX2, MOB2, NTF3, ROCK1, COL8A1, CSPG4, DLGAP4, PLS3,
MYH9, FOXC2, DMP1, SORT1, ACTN4P1, MSC, CSRP2, SSR4P1, FOXL1, TRAV39, VCAN-AS1, MTHFD2, LDLRAD4-AS1, SBDS, MGP, ATL3, HAUS7, CALHM5, HTR1B, AEBP1, CPED1, LTBP1, CCDC3, PTTG1IP, JAM3,
LOXL1-AS1, C1QTNF2, TNS1, HAPLN3, ENAH, NAV2-AS1, SPOPL, FBXO42, FILIP1L, MMGT1, KRT8P23, ZFHX3, ARHGEF17, NBEAL1, INSIG2, ITGB5, PRELP, SKI, FOXS1, MXI1, NTRK3, CPXM2, GAPDHP34, CLIC4, TNC,
ITGB1P1, WTIP, RCAN2, LOXL1, PLD5, NOTCH3, HSPA8P4, ESD, ATP10A, FOXC1, MORF4L1P1, EFEMP1, CRISPLD1, GGTA1P, TRPV1, KCNAB1-AS2, EPHA1-AS1, ID2, SMIM10, RRAS, MYBL1, NTRK3-AS1, RAB21, RPL7L1P9, TWSG1,
SUN2, KLF12, OGN, CYTL1, EDIL3, FBLN5, KCNAB1, LINC01600, FRY, LTBP2, TNFRSF11B, RSU1P3, TENT4B, TRABD2B, SOD3, ADAMTSL3, ARHGEF10L, JAG1, RASSF3, MAN2B2, NCKAP1, COL18A1, SEC23A, BMPR1AP2, ITGB1,
BPNT2, COL14A1, MPRIPP1, CAVIN3, RSU1, LRRFIP1, ELL2, DACT3-AS1, RABGAP1, FCHSD2, HMGB3P7, IRAG1-AS1, CRIM1, PXDC1, INHBA, SAP30, PTGIR, CCN2, SNX18, KIF13A, LINC00702, REEP3, AVEN, CCDC107, FGF13-AS1,
YPEL2, CC2D2B, HCFC1R1, SPANXA2-OT1, RAP1A, LNPEP, NUCB1-AS1, ANTXR1, LINC00661, ESYT2, NXPH3, CHSY3, ITGA5, NR1H2, ENPP4, MTHFD1L, CALCOCO1, ADARB1, CCDC190, UBA2, FAT4, LDLRAD2, LRRC8A, C1QTNF1, WDR1,
TPH1, KANK1, OMD, METTL5, YPEL5, PPP1CB, TMTC1, CARMIL1, TOB2, HMCN1, FAM180A, MYO3A, ASPN, CHRAC1, DUXA, COMP, FMOD, TTLL11, RBMX2P2, PIP4K2C, C12orf75, ITGBL1, ZPR1P1, WDR44, THBS2,
OSTM1, PDE5A, LDOC1, RNA5SP390, RNF180, COL4A2, MFAP4, MSRB3, TBX18, SATL1, RERGL, COL8A2, INPP5A, RHOB, ST6GAL2, PIGK, GADD45B, CRIP1, INAFM2, ITGA11, EOGT, SMURF1, MIR23B, C1orf54, SBDSP1,
KIAA1671, ELL2P1, TGFBR1, ITPR1-DT, IRAG1, SPSB1, LIMS3, DACT3, MEF2A, TNFSF12, SLC9D1, RBPMS, SCRG1, BMPR1A, MXRA7, SMARCE1P2, CNTN4, MIR3179-2, ITGB3, SZRD1, PIGT, GAS6-AS1, AEBP2, OPN1SW, PLEKHG3,
MICAL2, PRDM16, LPP, KCNK17, HTR2A, ENDOD1, MTMR2, BMPR1AP1, PABIR1, RASL12, GAS6, ZHX3, PTK2, VCL, PCDH20, ZNF385D, PRDM6, TEX26-AS1, ITGAV, ZBTB16, SCUBE3, SNRPEP9, AP3S1, RAB3GAP1, GLIPR1,
MEF2D, ROR1, SORBS2, ACTN1, MTHFD2P7, PACSIN2, DSPP, HSPG2, GPC6, DAPK3, AKT3, DIP2C, COL4A1, CCN3, STS, CDH13, TGM2, VPS13A-AS1, HRCT1, SERPINE1, PLCE1-AS1, PMEPA1, MPRIP, EFHD1, LINC00693,
PRPF38AP2, ABCB10, ST6GAL2-IT1, TCEAL4P1, ADIRF, ASS1P5, KRT18P60, PJA2, MN1, IL31RA, LMCD1, HMGN2P19, IGFBPL1, COL21A1, MORF4L1, VAMP7, PKD2, RGS7BP, FAM13B, NFYB, CRIP2, B3GALNT2, BMS1P3, HDX, NOX4,
MED27, RBMS3-AS3, P2RX1, BCOR, FRY-AS1, CDS2, INHBA-AS1, APOOL, THUMPD1P1, CDC50A, PID1, ANKRD6, ADRA1B, CHMP1B, CLEC18A, YWHAH, MUSTN1, FAM20B, TTLL7, UBE2H, CYP11B2, SCGB3A2, MMP16, SPRED3, PDE3A,
FN1, THRB, SLC26A10P, COL13A1, GRK5, FIBIN, ILK, ALDH1B1, ITPR1, RPL13AP17, CFAP97, CNTN4-AS1, GAPDHP2, ITIH3, NOTCH2, SACS-AS1, BCAS3, RWDD1, SMAD9, ZNF362, PICALM, MEDAG, PAM, GEM, SUMO2P6,
LTBP3, MAP1B, GPR176, NPTN, OR51A9P, C1orf198, HABP4, IGFBP2, SGCD, GNG12, HIP1, FGF13, ID4, BRD7, HAPLN1, WWC3, AXL, HEYL, SNX7, RNF126P1, RPL39L, CALM3, ARL6IP5, IFNA22P, RIMS3,
USP35, COL4A2-AS2, ITGA3, SLAIN2, CMKLR1, SCN10A, SETP4, CAMK2G, GNG8, ANGPT1, KRT8P11, PLN, ADRA2C, C5orf46, LINC00454, ARHGEF9, TINAGL1, MARVELD1, YAP1, RPL5P16, CAPZA2, SPARCL1, ERC1, PCDH10, ID3,
MYO1E, LMOD1, SLC6A16, GLS, TGOLN2, HES4, MPP7, SFRP2, SIVA1, SNX33, NUTF2, ANKRD37, COL4A2-AS1, PCDH7, GJA5, LINC00603, GADD45A, UBE2E2, GPR63, S1PR3, APLP2, LATS2, COQ10B, KCTD9, LINC00545,
SEPTIN7P6, ACTA2, CALD1, CBX3P7, C1QTNF7, KIF5B, NSRP1, MAP7D3, PTPRG, ACTA2-AS1, DKK3, SGIP1, ZFAND3, GUCY1A1, ZBTB47, FBXL3, SGCB, ITIH4-AS1, RHOA, H2AJ, ATP10D, CA5B, DUSP19, ARHGAP1, KCTD9P2,
IL17B, BRK1, HIF1A-AS2, LINC00607, MEGF6, LINC01933, ZNF704, TREX2, ECM2, SSXP10, CCN5, ACTB, COPZ2, ARHGEF7-IT1, PRSS35, DIAPH2, ADAMTS10, RAB31, NPTXR, PGPEP1L, PPP1R12A, TTLL7-IT1, NPM1P23, BCRP8, KCNE4,
LRP10, WASF4P, OSR1, POU4F1, TAGLN, FRK, PPP1R3B, CTAG1A, OR10B1P, UGGT2, SACS, HMGN1P3, FERMT2, VAMP4, DSEL, SYNPO, SEPTIN7, SHC4, CHST3, CDH8, VASN, CNNM2, CALU, MTND1P11, SMOC2,
MIR4649, VIM-AS1, IGF1R, MIR27B, MIR218-2, CDKN1A, TTBK2, HMGB1P36, DNAJB6, KLHL30, MYL6, MED28P1, MYOZ1, PPM1B, TESK1, GSG1L, TOR1AIP1, PCDHB11, MAGEC3, KCNT2, CRTAC1, PARD3B, MPG, SERAC1, OCA2,
PRR27, FLNA, CYP2U1, STAC2, CPE, DNAJB4, NIPSNAP3A, CRTC3, NAV1, FOXN3, ADGRL3, ANO1, IL13RA2, TSR2, FOXD2-AS1, MYADM, ITGA7, SDK1, SPEN, SPATA31F1, GUCY1B1, IPO7, PHLDB2, PPIC, EPAS1,
OR51E2, GGN, ATP8B2, MYL9, SGCA, NAA11, C5orf24, UBP1, TSC22D1, CCNI, LINC02584, DACT1, ANO1-AS1, HS3ST2, HRH1, NFIA, INSL4, CNOT6LP1, AOPEP, WASF2, NKD1, GNB1, EXOC5, SEPTIN2P1, PLXDC2,
HACD1, ANGPT2, DMWD, WFDC1, RSF1, PPP1R3C, ADCY5, PTPRG-AS1, A2M, SUGCT, CISD1P1, KRT8P26, TIMP1, DIAPH2-AS1, FADS3, RTL8B, KLHL42, UBE2L2, FBXW11, C1QTNF8, OSBPL9, SAMD4A, C8orf34, VIM, SPARC,
SRF, ACTBP2, RNF185-AS1, STAC, SUSD2, NPNT, MYEF2, KCNE2, GALNT2, SORBS3, SPRYD3, MTND4P14, C8orf48, INMT-MINDY4, SSPN, AVPR1A, PTGIS, IER5L, DYNC1I2P1, ARL5A, CASQ2, PPP1R12B, EFR3A, PCDH11Y, PRKAB2,
HOXC12, AOC4P, OR51C1, SFXN3, CHMP4B, LINC00703, CCPG1, HEPH, EIF5A2, ADSS1, KIRREL1, TMEM38B, ADH5, SMIM12, HIVEP2, MACF1, WWTR1, ZNF395, IBSP, RGS3, AMIGO2, SSBP3, MSN, CAVIN1, ADCY9,
RABAC1, OLFML2B, PRKRA, TP53BP2, RPL7P44, FAM133A, MTND5P14, PLPBP, HS6ST3, UNC45A, ZBTB10, ANKRD34C, LNP1, GLG1, ANKH, CARTPT, HIPK1, KBTBD13, ARSB, CDH6, ENTPD1, CLMAT3, FYCO1, PIWIL4, GOLGA6C,
PXDNL, NAV2-AS2, SOBP, PHTF2, TPM4, ERG, TIMP2, ACKR3, KLHL21, NT5DC1, GFOD1-AS1, DTNBP1, CDC73, FIGN, F2R, PLCD1, LAMP1, NEXN-AS1, GPR26, CBL, IQCJ-SCHIP1, PTTG2, PTP4A2P2, ZPLD1, DUSP1,
LRRC17, SCARF2, SPEG, MIR3179-1, FGL2, GLIS2, UNC13C, EXOC5P1, NEXN, SMIM2-IT1, GARNL3, CP, PBXIP1, ITGA9, ASS1P10, IZUMO1R, COXFA4L2, HTR2A-AS1, NBPF21P, DIXDC1, TMEM130, EEF1GP1, TPM2, FZD1, ARID5A,
PCDH11X, TMEM89, PIP4P2, DIRC3, PPP3R2, GPC4, CSDE1, CATSPER1, NALCN, LRP5, LINC00957, PNMA2, PCDHB6, RNF185, BLTP3B, RPL23AP53, HOTAIR, GRM5, MYOZ2, NAP1L3, CAP1, PGF, MYO18B, ART4, AOC3,
ALCAM, PDLIM7, ENO1P4, TRAV38-2DV8, RSRC1, NPR1, MIF4GD, FBXW5, JUNB, SYDE1, SLC9A6, RYR2, CHURC1, PTMAP5, PRRX2, GRM5-AS1, HAPSTR1, MAFK, SRL, FAT3, FEZ1, SPRY4, DYNC1I2, SNAPC3, H1-9P,
VPS13A, ACOT9, SBSPON, CTPS1, SORBS1, MYLIP, MAPRE1, SETP21, FHL1, PLCE1, NUCB1, RNF38, SLIT3, POSTN, TRARG1, NALCN-AS1, RTN1, NEK7, BDNF, BRMS1L, RBMS3, PRSS53, WASL, HNRNPCP3, MYL6P3,
HSD17B12, ASAP2, HSP90AB6P, RTL3, PRSS23, RGS4, NTN1, SLC20A2, ENO2, STYXL2, MYRFL, PPP1R12BP1, MTMR6, PTMAP2, IDS, FOXP1, CRTAP, TCAF2P1, TMEM242, GAB2, STRN3, DPYSL3, LDB3, MAGI2, RNF11,
CREB3L2, MIR555, PEA15, FBXL2, IGHEP2, IGSF9B, TGFBI, MCRIP1, ARSJ, ARHGAP10, MPDZ, CNTN4-AS2, DCDC2C, MIR24-2, RHBDF1, BCAM, ADAMTS1, MYOM1, LBH, PCOLCE2, YBX1P1, CBX7, PRDM16-DT, CYTH3, YBX1,
SNX9, MTUS2-AS1, MEF2C, ROCK2, AKAP6, NIBAN1, TYR, CTIF, HSPB7, USO1, DYNLT3, ZNF148, TSC22D3, CTC-558O2.1, GZF1, MRTFA, GUSBP5, DMD, RAP2A, METTL24, GAPDHP40, SLC22A2, MERTK, VAMP3, SLX9P1,
MSX2, INPP5B, LINC00619, TCEA1, GPR20, DUSP3, HOXC13, HMGB1P39, DMPK, GAPDHP69, UBE2V2, HMGN1P18, SLMAP, LINC00691, LDLRAD4, ZCCHC2, RPLP1P13, SOX5, CHSY1, ANGPTL7, ABI3BP, TSHB, GTF2A1, DPF1, SNORD116-24,
RNF152, KIF1C, ENTPD1-AS1, EBF1, MIER1, HSPB1, RAP1B, TMEM237, PALLD, GAD1, MTUS2, CORO1C, PDLIM5, PHACTR1, MYO1C, FRMD4A, THAP12P4, MSNP1, ANXA7, SLCO6A1, DAAM2, SLC26A6, FSCN3, SRP68P3, ATP6AP2,
RAB6A, LINC00452

Low expression (1011):
TMEM248P1, MAP10, OPLAH, C5orf63, CEP85, KPTN, ISCA2, MIX23, MAP2K2, RPP25L, TEX28, FTCDNL1, ZNF814, RMI1, FARSA, PRDX3P2, SLC25A5P1, SLC35G6, NR6A1, MTRF1, PLEKHJ1, MIR1302-11, MRPS17, PLD6, HDDC3,
KIAA0319L, PRDX5, HSPD1, MLST8, HMGB3, TUBB8P8, MIR761, AP5S1, ESR2, SSU72, APOO, BDH1, DNPH1, HSBP1L1, NUP62, LIAS, NEDD4L, FRAT2, TMEM52, ZNF195, GEMIN7, PAFAH1B3, HSD17B8, CHD7, MRPS33,
FASTKD3, C8orf76, CFAP46, FBXO6, IFNLR1, LAGE3, PTRHD1, UNG, COMMD9, CAMSAP3, DGLUCY, MCF2L-AS1, FAM153A, ACTR3C, AGPAT3, PRR19, GRAMD4, COQ5, SDHAF3, MIR1302-10, EIF4BP4, TBC1D3B, PGAP2, NUDT14, SMPD3,
PPT2-EGFL8, SNAP47-AS1, TBC1D3C, RPS4XP10, MIR4523, LINC00614, PPIF, CYC1, GINS2, CPT1B, ZNF587, TUBB4BP2, SLC25A15, PARP1, TARS2, LINC02901, SMKR1, STARD7, BIRC2, MT1P1, STYXL1, GSTZ1, TIMM13, UBAC2-AS1, RORC,
LRRC2-AS1, MMACHC, TUFM, CATSPER4, FAM238C, ZSCAN5DP, APOM, GEMIN8P4, ABCC11, RRP12, FXN, SLC25A10, HMBS, DECR1, LIPT2, DNMT3L, TBC1D3F, MRPL44, RHBDD3, RALGPS2, MIR4721, HSPD1P1, PWWP2B, HSPB9, PABPN1L,
CDHR2, AQP4-AS1, SDHDP2, GSR, CHRNG, MRPS2, EPN1, CDIPTOSP, EARS2, POLR3G, MRRF, OXNAD1, TIMM8B, TFB2M, TESC, TAF10, MIOS, VWA7, SMCR2, ACOX1, COX4I1, TBC1D3H, OXSM, BRWD1-AS1, LINC00880,
LRRC36, MIR924HG, RNF157-AS1, DEPDC4, MEIOB, TRAPPC6A, HOOK1, FITM1, TSPAN17, HSPD1P6, SMPDL3A, LRRC8B, MED9, SIRT5, BAIAP2L1, ADCK1, C6orf163, STOML3, MAIP1, DNAJC4, CXADRP2, SGPP2, CARNMT1, OMA1, TMEM145,
THEM4, MAP3K9, LRRC61, UBXN10, C6orf136, DNAJC9-AS1, MIR600HG, PNPO, TSACC, TBC1D3, PGAM5, TARBP1, TEDC2, CAPSL, FRAT1, MEIG1, CYP4F34P, THA1P, C16orf96, PTRH2, HAP1, ZBTB3, COX15, NOTUM, ABCF3,
HS3ST3B1, COA6, ISOC2, TRIM67, CPT2, SLC16A11, TST, MPDU1, STRBP, ACY1, TMEM9B, SHANK2-AS1, LINGO2, CYTH1, TWNK, ACAD8, SNHG16, SNORD88C, ESPNP, AHCY, XRCC2, COX18, RHCE, PON1, HIGD2A,
TPSP2, SFXN4, RTN4IP1, COX16, RNF43, LSM4, WNT4, RNF32, ZBTB9, TMEM177, PTGR3, SCGB2B2, CCNF, MPHOSPH9, RPS12P28, YTHDF3-DT, DNAJC16, RAB11FIP4, LINGO4, SNORA2A, RAD54B, KIF24, TRUB2, SLC22A23, POLB,
KNSTRN, RPP38-DT, LEAP2, SPATA2, BNIP1, NUP62CL, EIPR1-IT1, KCNC2, QPRT, PRKCQ-AS1, DLK2, TM7SF2, JARID2-AS1, SELENOI, ZNF648, LRRC8D, STPG2-AS1, FASTKD1, SIRT2, CBX8, MRPL4, CCDC138, SRRM2-AS1, VCX3B, PGK1P2,
MCAT, HEATR3, SLC33A2, WDR18, KRTAP10-2, SLC25A11, N4BP3, OSBP2, CCNB3, TXN2, SBK1, GUF1, ABCC6P2, SMPD4P1, CENPBD1P, MARS2, RHPN1-AS1, SRP14-DT, ANKRD20A5P, ANO7, MAP3K14-AS1, H2BC5, PHACTR3, GATB, SPATA32,
CHKB-DT, PIM3, UQCC2, ZNF839, IBA57, STRIP2, PCTP, SYCE3, FGF19, RIPPLY3, HSPE1, RAP1GAP, PLIN5, TIMM8A, PON3, PRDM10-DT, VPS9D1-AS1, OGDHL, FOXRED1, LARS2, GARIN5A, CECR2, MIR3934, METTL21A, DGAT1,
BID, TCERG1L, PSPH, SCARNA12, REXO4, WWC1, DPH5, FTLP12, ZNF485, TECRP1, TMPRSS3, RNA5SP462, FREM2, DENND10, DGKZ, ANKRD20A9P, HS6ST1, ELFN2, TSHR, TBC1D4, MRPS31, ANXA9, KICS2, FANCA, LARGE2,
ERMP1, LRRC31, CLN6, FIGNL1, ZBTB43, FEN1, EIF5AP3, LETM1, DOT1L, FAM153CP, SNORD86, QRSL1, MIR4724, FOXJ1, IGHVII-78-1, KDF1, MAP7D2, DNAH14, PRKCZ, CADM1, SUCLG1, REEP6, SNX18P3, BNIPL, NAPA-AS1,
NDUFAF1, PIGW, CXADRP1, SYT7, SULT4A1, RRP1, TFDP1, AIFM1, TONSL, LINC00858, ESRRG, C1QBP, GPAT4, TCF7, MRPL23, CACNA1D, CLCN3, LRIF1, ZNF787, TACO1, FAM201A, KIF21A, ANKRD18B, ZNF92, AGAP1-IT1,
PAQR6, MRPL57, TUBB7P, THEM6, EPB41, SLC29A4, MRPS5, ZNF772, DNA2, ALDH5A1, NUDT19, PGBD4, CLN8, CYP4F35P, ATP5MF, MRPS18B, ANKRD18A, ATP1B1, TTLL13, SNORA5A, WDR12, FGFR4, CNDP2, URB1-DT, NARS2,
WDR62, HULC, EZH2, CARD14, RANGAP1, AK7, EBP, ANKEF1, TECR, POTEB, DHRS4L1, SNAI3-AS1, RPS4XP16, TOMM40, GRM7-AS3, GLOD5, DDX39AP1, KRT8P6, FAM138A, RPP14, IQANK1, NDUFS2, MRPL15, RPS3AP2, RPEP4,
ZNF671, HMGN1P37, ZBTB33, TUBBP5, CHRNA10, UTP18, RALGDS, WBP2NL, TESMIN, SPIRE2, MIP, SACK1H, MRPL27, SPON2, FAM221B, RGMB-AS1, FAM186A, CNOT11, ATP11A, OBSCN, SHLD1, TIGD2, ACAA1, RPL29P24, KIAA1217,
CINP, SLC22A24, SLC16A13, SEPTIN12, PUS3, AARS2, MRPS34, CASKIN1, SEMA4D, C9orf43, PSTK, TBC1D31, TEX264, ADAD2, GPRC6A, KNOP1, FOXD4L5, STRADB, NMNAT1, ACAD10, PRAG1, TIMELESS, MAD2L1BP, MIR503HG, C2CD4D,
DDX25, AURKAIP1, ALOX12P2, CGN, ATPAF2, HSD11B2, PPP1R13B, SNORA38B, LIPE-AS1, SNORA14B, B4GALT6, CDC7, ZNF252P, MTERF1, RALGAPA2, THNSL1, RET, DMAC2L, RPL23AP10, DUSP28, CLVS1, NDUFA10, SUPV3L1, PPP1CA, ULK3,
CCAT1, AKAP3, LRRC55, ZNF280B, PTGR2, KMT5C, FAAH2, TTC22, MTIF2, LRRC56, CES3, DNASE1L2, RPL34-DT, DCLRE1A, EDN3, LGALS8-AS1, IMPA2, AGGF1P1, WASIR1, ZNF20, EPCAM, FBN3, GREP1, PPP2R1B, GDA,
CHKA, MCTS1, C11orf65, AFG3L2, CCDC34, TIPE1, NUP210, CXorf49B, DNAAF2, RTP3, DYDC2, CIAO3, SNORA7B, VWA5B1, DAGLB, MTCYBP3, TEKT5, RPL18P10, CFAP92, MIR1227, CXADR, NDUFAF6, PLAG1, GRIK4, FAM171A2,
ARMC6, CHRNA4, RIPOR3, FBXL19-AS1, SIRT4, GRIP1, ZMYND12, MSL3B, HDHD5, PLEKHG4B, ATG4D, SNORA10, MRPL2, BAIAP3, PDIK1L, RMI2, PLAGL2, CLNS1A, ATAD3A, IL12A, WHRN, PRDM7, ATP13A4-AS1, PAFAH2, CARMIL3,
TEX19, CBFA2T3, PPP1R13B-DT, MRPS12, MARK3, BAIAP2-DT, KIF26B, SCAMP3, TMEM223, CIMAP2, B3GNT5, TMEM170A, BCL11A, OR2T10, NDUFV1, UBE2V2P3, KSR2, DNAAF6, TRMO, TMEM205, TMEM141, TAS1R3, FXYD2, CDC42BPG, ASNSP3,
GUCY2GP, CCNE1, VWDE, OVOL2, MRPL48, MAGEB17, TBC1D24, PCP2, SHBG, USP43, AGMAT, C10orf67, CSTF1, TJP3, GCNT7, FOCAD, CNTNAP2, CAPN12, RDH16, COPZ1, LRRC2, KCNAB3, STAP2, RPLP0P2, CFAP73,
BRCA1, HTR1D, TPI1P2, WDR37, SRCIN1, DGKZP1, IGBP1-AS1, IDH1-AS1, TRPV3, L2HGDH, PCAT6, CIRBP-AS1, REPIN1, RPL3P1, FOXQ1, RNASEH2A, VPS9D1, MRPL28, GUCY2D, SMARCE1P6, MGAT4B, SLC35B1, PRR5, ECI1, ZNF551,
PMF1, TOGARAM2, CYP2D6, C10orf95, GUCY1B2, MRPS16, CBX4, COX5A, SNORC, CEACAM1, MPI, XBP1P1, CTAGE12P, GRASLND, ATP5PB, IGHV7-81, TOX3, TMEM201, DAP3, PLSCR5, ACOT8, KREMEN1, KCNF1, BCO1, SNX8,
LINC00658, LINC01014, FAM222A, SNX18P26, CFL1P6, AMPD3, COASY, LYPLA2, RBM4, DGCR5, LRRC46, COQ4, NIPAL3, NUP50, DHCR7, POLR1B, ERAL1, ZFYVE19, RPL7AP26, MBNL3, IVNS1ABP, NDUFS7, RPH3AL, RNF128, ECH1,
LDHAL6A, LRRC45, NDUFS3, SLC37A4, INTS6-AS1, OXLD1, RMDN2-AS1, XPNPEP3, LINC00707, LINC00605, MRPL50, TMEM253, CDK5R1, ZNF714, PWRN1, HS6ST1P1, FBXO43, ZFP3, NUDT8, FAM53B, LMNTD2, RAB3B, NT5M, POU5F1B, RPL7AP3,
AFG1L, PYY2, PLCXD1, HELZ2, INO80C, TMEM125, ECHDC3, MEX3A, CIAO2A, ACTMAP, AGPAT5, AKR7A2, THNSL2, PPP1R26P3, RGS7, RNF157, ZC3H8, OCM, ZSCAN12P1, TTC19, LRRN2, AP1G2, FLAD1, NT5C3A, PSAT1,
PMPCA, ISOC1, NDUFAF8, ATP5IF1, NLRP2, LRP4, FAM222A-AS1, FUT1, RPS27P25, CHST4, RPL39P40, TMEM70, FDPSP1, VN1R81P, ZBED5-AS1, OTUB2, YRDC, GSAP, ESRP1, DNAI2, AMDHD1, AGGF1P2, SNORA5C, ALG6, NARF,
CECR3, BCDIN3D, ZFPM1, PPID, PDE7A, LINC00685, BTNL3, FASTKD4, SLC10A1, CTSLP8, CAPN15, CHRNB2, RIMKLA, IGLV1-50, LRP4-AS1, EFNB3, FNBP1L, SLC38A11, TRPM8, COA7, PRMT6, CLDN9, CPA5, MMAB, ORC1,
MIR635, YARS2, SALL4, SDHCP4, GATD3, CIAPIN1, XXYLT1-AS1, CHCHD1, CDS1, NDUFA9, MCM2, RPS10P7, HPN, FKBP4P1, HOMER2, NSUN6, EIF4E1B, SLC35G5, ERICH5, SCN8A, FAM153B, DYRK1B, NFE2L3, AP1S1, LINC00467,
SH3BP2, RAET1K, ZNF334, CDH1, MEN1, CALML4, SLC19A1, FAM194C, RASSF7, TMEM63C, EPHA10, SACK1C, MIR5001, SPG7, L3MBTL4, FLRT3, DARS2, ZSWIM3, MED16, THOP1, SNHG20, CLEC2L, COA3, RIMBP2, ABCA7,
TSGA10, IL23A, ILDR1, SLX1A-SULT1A3, RTP4, ASB4, BLCAP, TSEN54, PUS1, PRSS30P, THAP9, ZNF541, CHDH, ANKRD20A11P, GAPDHP73, ARRDC1, LIPK, SNORA71B, DNAJC11, NIPSNAP1, FAM25C, DHRS13, CABLES2, ACHE, EXOC3-AS1,
SCN3B, PMFBP1, GMNN, TAPT1-AS1, PNPLA5, TMEM101, ZNF749, LIPT1, NLRP11, MRS2, CMTR2, TMEM175, QARS, ZNF530, EFCAB12, PCCB, PRB3, SLC66A1, SPDYE6, EIF5AP2, PKHD1, LRRC8E, CYP2D7, DACH1, LRRC43,
YWHAQP5, SNORD88A, ATP5MC1P3, DHRS11, ZNF407-AS1, SPDYC, MYT1, PASK, MDH2, TMEM139, TMEM143, TTLL4, NSG1, RASAL1, CLDN16, RNF144A, GINS3, MORF4L1P4, GPRIN1, LINC00482, CCDC85C, OR3A4P, CLPSL2, OAF, SHROOM2,
RPS12P20, CLEC16A, KARS1P1, GRAMD1C, FBXL16, USP17L12, SVOPL, HNRNPA3P9, SYTL5, ZNF93, STIL, HNRNPA1P59, ZGLP1, CCR9, SLC39A9, NUDT16L1, FDX1, RETREG3, SLC18B1, XXYLT1-AS2, RPIA, NANOGP4, PSD, PARVB, ADGRF3,
C1orf53, BPHL, CNGB1, SNX22, TM4SF20, TIMM8AP1, POLR3B, CCDC88C, PLEKHH1, BICDL1, TPPP2, ABCA13, TIMM21, OSBPL3, RFX6, KRT18P37, MCRIP2, PIDD1, EIPR1, CYP4F29P, CCDC183-AS1, MCM4, HPN-AS1, PRIM1, MED11,
AURKA, PRRG2, P2RX3, CHCHD5, SNX18P7, FAM167A, GOT1, GCNT3, COQ2, CCNB1, TNFRSF21
